Set: lhx2
Organism: Homo sapiens
Source: Harmonizome dataset GeneRIF Biological Term Annotations
Set type: biological term
Association: gene-biological term associations from literature-supported statements describing functions of genes
Measurement: association by literature curation
LIM homeobox 2. This gene encodes a protein belonging to a large protein family, members of which carry the LIM domain, a unique cysteine-rich zinc-binding domain. The encoded protein may function as a transcriptional regulator. The protein can recapitulate or rescue phenotypes in Drosophila caused by a related protein, suggesting conservation of function during evolution. [provided by RefSeq, Jul 2008] (NCBI Entrez Gene Database, 9355)

Genes (5):
- HESX1 (HESX homeobox 1)
- LHX2 (LIM homeobox 2)
- PDGFB (platelet derived growth factor subunit B)
- PLAU (plasminogen activator, urokinase)
- SOX2 (SRY-box transcription factor 2)
